Gene list: proximale tubular epithelium
Species: Homo sapiens
Database: Harmonizome dataset TISSUES Text-mining Tissue Protein Expression Evidence Scores
Description: The cells lining the proximal tubule are cuboidal epithelial cells with deep basal membrane invaginations that provide a large basal surface area. The long microvilli (the brush border) lining the tubule lumen, maximize luminal surface area and make these cells ideally suited for both reabsorptive and secretory functions. (BRENDA Tissue and Enzyme Source Ontology, BTO_0003576)
Set type: tissue
Association: protein-tissue associations from automated text-mining of biomedical literature
Measurement: association by text-mining

Genes (70):
- HSPB9 (heat shock protein family B (small) member 9)
- SYCN (syncollin)
- CCN2 (cellular communication network factor 2)
- CYP27B1 (cytochrome P450 family 27 subfamily B member 1)
- PAK2 (p21 (RAC1) activated kinase 2)
- TGFB1 (transforming growth factor beta 1)
- CDH1 (cadherin 1)
- TLR10 (toll like receptor 10)
- SLC5A4 (solute carrier family 5 member 4)
- CASP3 (caspase 3)
- DUSP5 (dual specificity phosphatase 5)
- ANXA5 (annexin A5)
- BAX (BCL2 associated X, apoptosis regulator)
- DGAT2 (diacylglycerol O-acyltransferase 2)
- RAPGEF3 (Rap guanine nucleotide exchange factor 3)
- FN1 (fibronectin 1)
- SLC9A1 (solute carrier family 9 member A1)
- CDH4 (cadherin 4)
- DUSP1 (dual specificity phosphatase 1)
- TGFA (transforming growth factor alpha)
- MST1 (macrophage stimulating 1)
- HAS3 (hyaluronan synthase 3)
- SLC6A6 (solute carrier family 6 member 6)
- AIFM1 (apoptosis inducing factor mitochondria associated 1)
- DUSP6 (dual specificity phosphatase 6)
- HSPA4 (heat shock protein family A (Hsp70) member 4)
- DGAT1 (diacylglycerol O-acyltransferase 1)
- HTRA2 (HtrA serine peptidase 2)
- FDFT1 (farnesyl-diphosphate farnesyltransferase 1)
- LDHAL6A (lactate dehydrogenase A like 6A)
- TRPC5 (transient receptor potential cation channel subfamily C member 5)
- MAP3K5 (mitogen-activated protein kinase kinase kinase 5)
- TLR6 (toll like receptor 6)
- TRPC4 (transient receptor potential cation channel subfamily C member 4)
- NR0B2 (nuclear receptor subfamily 0 group B member 2)
- DNAJB1 (DnaJ heat shock protein family (Hsp40) member B1)
- SLC22A6 (solute carrier family 22 member 6)
- SMAD3 (SMAD family member 3)
- LRPAP1 (LDL receptor related protein associated protein 1)
- FES (FES proto-oncogene, tyrosine kinase)
- HSPA5 (heat shock protein family A (Hsp70) member 5)
- TLR8 (toll like receptor 8)
- CEL (carboxyl ester lipase)
- SCN3A (sodium voltage-gated channel alpha subunit 3)
- FPR2 (formyl peptide receptor 2)
- LDHB (lactate dehydrogenase B)
- PHB2 (prohibitin 2)
- HPX (hemopexin)
- TLR4 (toll like receptor 4)
- OSM (oncostatin M)
- SPHK1 (sphingosine kinase 1)
- ENO1 (enolase 1)
- TRPC1 (transient receptor potential cation channel subfamily C member 1)
- PPARA (peroxisome proliferator activated receptor alpha)
- HAND1 (heart and neural crest derivatives expressed 1)
- SCN8A (sodium voltage-gated channel alpha subunit 8)
- TLR1 (toll like receptor 1)
- TRPC3 (transient receptor potential cation channel subfamily C member 3)
- CCL2 (C-C motif chemokine ligand 2)
- MAPK1 (mitogen-activated protein kinase 1)
- CASP9 (caspase 9)
- TLR5 (toll like receptor 5)
- HSP90B1 (heat shock protein 90 beta family member 1)
- S100A4 (S100 calcium binding protein A4)
- TRPC6 (transient receptor potential cation channel subfamily C member 6)
- NR1H4 (nuclear receptor subfamily 1 group H member 4)
- PTH (parathyroid hormone)
- HSPA8 (heat shock protein family A (Hsp70) member 8)
- FADD (Fas associated via death domain)
- LDHA (lactate dehydrogenase A)
